Set: antennal morphogenesis (GO:0048800)
Species: Drosophila melanogaster
Database: FlyEnrichr library GO Biological Process 2018
Set type: genes annotated to a Gene Ontology biological process

Genes (14):
Delta, sn, f, ck, Diap1, ato, hid, ss, al, trc, C15, sha, fry, Poxn
